microRNA set: IER3IP1
Species: Homo sapiens
Database: miEAA, NPInter mature

microRNAs (103):
hsa-miR-196a-3p, hsa-miR-331-3p, hsa-miR-548x-3p, hsa-miR-302a-3p, hsa-miR-1229-3p, hsa-miR-212-3p, hsa-miR-656-3p, hsa-miR-373-3p, hsa-miR-519c-3p, hsa-miR-376c-3p, hsa-miR-130b-3p, hsa-miR-183-3p, hsa-miR-30d-3p, hsa-miR-431-3p, hsa-miR-302b-3p, hsa-miR-3666, hsa-miR-4256, hsa-miR-4251, hsa-miR-888-3p, hsa-miR-519b-3p, hsa-miR-216a-3p, hsa-miR-548d-3p, hsa-miR-134-5p, hsa-miR-200a-3p, hsa-miR-513a-3p,
hsa-miR-4269, hsa-miR-539-5p, hsa-miR-4311, hsa-miR-921, hsa-miR-4295, hsa-miR-16-1-3p, hsa-miR-519a-3p, hsa-miR-141-3p, hsa-miR-3149, hsa-miR-372-3p, hsa-miR-130a-3p, hsa-miR-577, hsa-miR-139-3p, hsa-miR-526b-3p, hsa-miR-96-3p, hsa-miR-4329, hsa-miR-20a-3p, hsa-miR-16-2-3p, hsa-miR-19a-3p, hsa-miR-140-3p, hsa-miR-543, hsa-miR-186-3p, hsa-miR-633, hsa-miR-10b-3p, hsa-miR-429,
hsa-miR-629-3p, hsa-miR-520a-3p, hsa-miR-4287, hsa-miR-488-3p, hsa-miR-29b-1-5p, hsa-miR-2115-3p, hsa-miR-340-3p, hsa-miR-655-3p, hsa-miR-302e, hsa-miR-606, hsa-miR-520d-3p, hsa-miR-504-5p, hsa-miR-3143, hsa-miR-106b-3p, hsa-miR-19b-1-5p, hsa-miR-93-3p, hsa-miR-132-3p, hsa-miR-520b-3p, hsa-miR-3118, hsa-miR-17-3p, hsa-miR-10a-3p, hsa-miR-106a-3p, hsa-miR-30e-3p, hsa-miR-20b-3p, hsa-miR-567,
hsa-miR-200c-3p, hsa-miR-3123, hsa-miR-568, hsa-miR-29b-2-5p, hsa-miR-197-3p, hsa-miR-302c-3p, hsa-miR-520e-3p, hsa-miR-7-1-3p, hsa-miR-3163, hsa-miR-3166, hsa-miR-670-3p, hsa-miR-4292, hsa-miR-520c-3p, hsa-miR-4308, hsa-miR-454-3p, hsa-miR-519d-3p, hsa-miR-301b-3p, hsa-miR-625-3p, hsa-miR-580-3p, hsa-miR-30a-3p, hsa-miR-486-3p, hsa-miR-200b-3p, hsa-miR-3136-5p, hsa-miR-302d-3p, hsa-miR-297,
hsa-miR-301a-3p, hsa-miR-125a-3p, hsa-miR-3121-3p
